# EG:BACR42I17.11 (uncharacterized protein)

Organism: Drosophila melanogaster
Source: TFLink, small- and large-scale evidence

Targets (20):
CG12194, RpL9, mthl15, RpS16, CG4294, CG15747, RpS15Aa, CG31720-RA, moody, Stt3A, tank, CG8079, Nup37, Nup154, mRpL41, me31B, bves, Fhos, fkh, RpS27
